Organism: Homo sapiens
Source: HumanCyc, ConsensusPathDB

Genes (4):
- AMDHD2 (amidohydrolase domain containing 2)
- NAGK (N-acetylglucosamine kinase)
- GNPDA1 (glucosamine-6-phosphate deaminase 1)
- GNPDA2 (glucosamine-6-phosphate deaminase 2)

Pathway: N-acetylglucosamine degradation II
